BBLN (Homo sapiens): relations recorded in MSigDB transcription factor motif sets

BBLN has its expression controlled by BACH1; JUN; MAFG; NFE2L1; REPIN1; SP1.